Organism: Homo sapiens
Source: Enrichr library Rummagene transcription factors
Set type: gene sets mined from supplementary tables of open-access papers
Resource: https://rummagene.com/

Genes (134):
SLC67A1, MIEF2, MRPL23, SLC7A8, MRPS18C, ATP6V1A, SLC1A1, ALDH16A1, SLC12A6, ACOT7, NDUFA13, PGLS, SLC39A9, SLC6A8, SLC35H1, CYP19A1, SLC2A14, SLCO2A1, SLC37A4, SLC35F5, H6PD, SLC7A2, COX20, ATP8B3, SLC39A10,
ENO1, SLC16A8, SLC26A11, SLC13A4, NOX4, MTERF2, MTIF3, ALDH18A1, SLC13A3, ATP5F1EP2, SLC15A4, CYP27B1, NDUFA3, SLC44A1, SLC26A7, MECR, COX17, COX7C, SLC27A1, NDUFB4, ATP5MC2, SLC24A2, COX18, SLC35F2, SLC22A16,
SLC6A15, SLC12A8, SLC30A10, MRPL10, SLC35B2, G6PD, NDUFB5, ME2, GPAT3, ATP5F1A, SLC44A5, COX6B1, PC, NDUFB10, PFKM, SLC2A3, COX7A2L, ENO2, SLC9A7, SLC16A2, OPA1, SLC4A8, SLC24A1, ATP6V0E2, SLCO1B3,
SLC50A1, SLC38A10, IDH1, GPI, IDH2, GFPT1, SLC45A2, SLC22A17, SLC24A3, SLCO1B7, SLC15A2, ATP5F1E, TOMM20, SLC2A10, SLC25A43, HK2, SLCO1A2, MRPS34, ATP11A, GSK3B, GAPDH, SLC30A9, NADSYN1, SLC7A7, SLC46A3,
SLC35B4, SLCO1B1, SLC25A36, PFKFB3, PFKL, SLC35E2B, SUCLG2, NDUFV1, SLC35E2A, SLC9A9, NDUFS2, MPV17, MRPS30, SUGCT, SLC7A11, MRPL52, CYBC1, GAD1, SLC39A4, HK1, SLC27A3, SLC9A5, CYP4V2, SLC2A12, ALDH1A3,
SLC26A2, MRPL28, COX5B, PDP2, SLC48A1, COA5, PDK1, SLC29A2, SLC51B

Gene list: PMC10172325-41598 2023 34728 MOESM5 ESM.xlsx-KD Upregulated-Unnamed 0 AR
Study: PMC10172325
